Organism: Homo sapiens
Source: Harmonizome dataset DisGeNET Gene-Disease Associations
Set type: disease
Association: gene-disease associations curated from genetic association studies
Measurement: genetic association by data aggregation from genome-wide association and other genetic association studies

Genes (11):
- AGFG1 (ArfGAP with FG repeats 1)
- CALML3 (calmodulin like 3)
- CDSN (corneodesmosin)
- COTL1 (coactosin like F-actin binding protein 1)
- CSRP3 (cysteine and glycine rich protein 3)
- HMGB1 (high mobility group box 1)
- HP (haptoglobin)
- IFNAR2 (interferon alpha and beta receptor subunit 2)
- IRF1 (interferon regulatory factor 1)
- TMPRSS2 (transmembrane serine protease 2)
- VTN (vitronectin)

Gene set: Infectious Peritonitis
Link: https://www.disgenet.org/browser/0/1/0/C1264610
